Gene list: Valproic Acid
Species: Homo sapiens
Database: Harmonizome dataset DrugBank Drug Targets
Description: A branched-chain saturated fatty acid that comprises of a propyl substituent on a pentanoic acid stem. (Chemical Entities of Biological Interest Ontology, CHEBI_39867)
Link: http://www.drugbank.ca/drugs/DB00313
Set type: drug
Association: protein-drug associations by manual literature curation
Measurement: association by literature curation

Genes (43):
UGT1A8, SLC22A6, SCN3B, ACADSB, SCN9A, SCN8A, SCN1A, ALDH5A1, CYP3A4, HDAC9, SCN4A, UGT2B7, UGT1A9, SCN3A, SCN2B, SCN2A, SLC22A5, SCN7A, SCN5A, ABAT, UGT1A4, CYP2C18, CYP3A5, SCN4B, UGT1A6,
UGT2B15, SLC16A1, CYP1A2, CYP2C9, HDAC2, CYP2B6, UGT1A3, SLC22A8, CYP2A6, CYP2C8, SCN1B, SLC22A7, OGDH, UGT1A10, CYP2C19, SCN10A, PTGS1, SCN11A
